STAB2 (Homo sapiens): relations recorded in curated interaction databases

STAB2 interacts with GSN (IntAct) [PMID 18519035]; ITGB5 (BioGRID) [PMID 22566688]; MAPK1 (BioGRID) [PMID 18387958]; MAPK14 (BioGRID) [PMID 18387958]; MAPK3 (BioGRID) [PMID 18387958]; MAPK8 (BioGRID) [PMID 18387958]; NPM1 (IntAct/BioGRID) [PMID 30021884]; PIAS1 (BioGRID) [PMID 14701874]; RARA (BioGRID) [PMID 30021884]; TMSB4X (IntAct) [PMID 18519035]; VPS35 (IntAct) [PMID 24980502].